# positive regulation of secretion

Organism: Bos taurus
Source: Gene Ontology annotations
Aspect: biological process
Evidence codes: IDA direct assay; IEA electronic annotation

Any process that activates or increases the frequency, rate or extent of the controlled release of a substance from a cell or a tissue.

Genes annotated directly (2):
- SCIN (scinderin): involved in, IDA PMID:8780652
- ACSL3 (acyl-CoA synthetase long chain family member 3): involved in, IEA

Further genes annotated to more specific terms (116):
SDC4, CRH, STAM, MCU, DTNBP1, NMB, ANKRD1, SDCBP, GNAQ, CACNG4, RUFY4, ITGAM, IRS2, MC5R, VAMP8, GCG, FGG, GCK, RAB27B, GPER1, SYT1, G3MYK6, CACNA2D1, UNC13D, P2RY2,
PRL, A0AAA9SGM6, CD177, PPP3CA, NLGN2, CADPS2, AQP1, CRHR1, AVPR1B, ANG, C1QTNF3, PLA2R1, FRMD4A, DNM1L, NKX3-1, PPID, ABCB11, CYP19A1, TRPM5, TGFB2, MYO18A, ABCG1, RPH3A, RPH3AL, RAC1,
RFX6, PRP4, BGLAP, VPS4A, MLXIPL, NR1H4, VPS4B, NNAT, HYAL3, GHRH, UCN3, SCT, SELENOT, OR51E2, LOC786363, ATP13A2, POFUT3, TMED10, TNFRSF11A, PTPN23, GPLD1, CSH2, AP1G1, ARF6, A0AAF6YHR7,
TFR2, PRP3, SNF8, IGF1, CSN1S1, INS, F2RL1, GOLPH3L, ADCYAP1, SCAMP5, PRP1, IER3IP1, GRP, SNCA, SPP1, TGFB1, INHBB, LAMP1, XBP1, GALR1, STX1A, BLK, SDC1, PLA2G3, NEUROD1,
SPHK2, POFUT4, GHRL, ADCY8, ALOX12B, EFNA5, ZP3, PPP3CB, CARTPT, BAIAP3, EDN1, GH1, TNFSF11, ABCC8, PRP2, PDX1

Identifier: GO:0051047
Synonyms: up regulation of secretion; up-regulation of secretion; upregulation of secretion
Parent terms: is a regulation of secretion; is a positive regulation of transport
Regulates: positively regulates secretion
Child terms with annotated genes: positive regulation of peptide secretion (36); positive regulation of icosanoid secretion (4); positive regulation of saliva secretion (3); positive regulation of mucus secretion (2); positive regulation of pancreatic juice secretion (1); positive regulation of bile acid secretion (1); positive regulation of lactation (10); positive regulation of secretion by cell (101)
